# GOBP_NEGATIVE_REGULATION_OF_KINASE_ACTIVITY

Organism: Mus musculus
Source: MSigDB 2026.2.Mm, GO biological process

negative regulation of kinase activity

Members (141):
- Hmgcr (3-hydroxy-3-methylglutaryl-Coenzyme A reductase)
- Hnrnpu (heterogeneous nuclear ribonucleoprotein U)
- Chp1 (calcineurin-like EF hand protein 1)
- Prkca (protein kinase C, alpha)
- Ppm1e (protein phosphatase 1E (PP2C domain containing))
- Acp4 (acid phosphatase 4)
- Zgpat (zinc finger, CCCH-type with G patch domain)
- Rgs14 (regulator of G-protein signaling 14)
- Pdcd4 (programmed cell death 4)
- Wee2 (WEE1 homolog 2 (S. pombe))
- Ppia (peptidylprolyl isomerase A)
- Cdkn2a (cyclin dependent kinase inhibitor 2A)
- Cdkn2c (cyclin dependent kinase inhibitor 2C)
- Ilk (integrin linked kinase)
- Dusp10 (dual specificity phosphatase 10)
- Nf2 (neurofibromin 2)
- Pycard (PYD and CARD domain containing)
- Psen1 (presenilin 1)
- Sfrp1 (secreted frizzled-related protein 1)
- Inca1 (inhibitor of CDK, cyclin A1 interacting protein 1)
- Socs4 (suppressor of cytokine signaling 4)
- Drd5 (dopamine receptor D5)
- Hnf4a (hepatic nuclear factor 4, alpha)
- Pten (phosphatase and tensin homolog)
- Agt (angiotensinogen)
- Ptpn22 (protein tyrosine phosphatase, non-receptor type 22 (lymphoid))
- Prkrip1 (Prkr interacting protein 1 (IL11 inducible))
- Sfrp5 (secreted frizzled-related sequence protein 5)
- Ggnbp2 (gametogenetin binding protein 2)
- Gadd45a (growth arrest and DNA-damage-inducible 45 alpha)
- Ptpn5 (protein tyrosine phosphatase, non-receptor type 5)
- Nprl2 (NPR2 like, GATOR1 complex subunit)
- Ptk6 (PTK6 protein tyrosine kinase 6)
- Garem1 (GRB2 associated regulator of MAPK1 subtype 1)
- Coro1c (coronin, actin binding protein 1C)
- Mfsd8 (major facilitator superfamily domain containing 8)
- Csk (c-src tyrosine kinase)
- Vps25 (vacuolar protein sorting 25)
- Cep43 (centrosomal protein 43)
- Akt1s1 (AKT1 substrate 1)
- Cdk5rap3 (CDK5 regulatory subunit associated protein 3)
- Gskip (GSK3B interacting protein)
- Mstn (myostatin)
- Pkn1 (protein kinase N1)
- Socs5 (suppressor of cytokine signaling 5)
- Spry4 (sprouty RTK signaling antagonist 4)
- Taf7 (TATA-box binding protein associated factor 7)
- Prkn (parkin RBR E3 ubiquitin protein ligase)
- Adar (adenosine deaminase, RNA-specific)
- Thy1 (thymus cell antigen 1, theta)
- Pkia (protein kinase inhibitor, alpha)
- Srcin1 (SRC kinase signaling inhibitor 1)
- Cav3 (caveolin 3)
- Aida (axin interactor, dorsalization associated)
- Rtraf (RNA transcription, translation and transport factor)
- Lyn (Lyn proto-oncogene, Src family tyrosine kinase)
- Pkib (protein kinase inhibitor beta, cAMP dependent, testis specific)
- Adora2a (adenosine A2a receptor)
- Mapk8ip1 (mitogen-activated protein kinase 8 interacting protein 1)
- Kat2b (K(lysine) acetyltransferase 2B)
- Nolc1 (nucleolar and coiled-body phosphoprotein 1)
- Inppl1 (inositol polyphosphate phosphatase-like 1)
- Cep85 (centrosomal protein 85)
- Gadd45g (growth arrest and DNA-damage-inducible 45 gamma)
- Casp3 (caspase 3)
- Dapk1 (death associated protein kinase 1)
- Tfap4 (transcription factor AP4)
- Trp73 (transformation related protein 73)
- Dbndd2 (dysbindin domain containing 2)
- Drd1 (dopamine receptor D1)
- Nup62 (nucleoporin 62)
- Cdkn1a (cyclin dependent kinase inhibitor 1A)
- Mapk7 (mitogen-activated protein kinase 7)
- Dnajc3 (DnaJ heat shock protein family (Hsp40) member C3)
- Tsc2 (TSC complex subunit 2)
- Dtnbp1 (dystrobrevin binding protein 1)
- Sh3bp5 (SH3-domain binding protein 5 (BTK-associated))
- Ceacam1 (CEA cell adhesion molecule 1)
- Sfrp2 (secreted frizzled-related protein 2)
- Men1 (multiple endocrine neoplasia 1)
- Gckr (glucokinase regulatory protein)
- Dusp7 (dual specificity phosphatase 7)
- Ajuba (ajuba LIM protein)
- Ptpn1 (protein tyrosine phosphatase, non-receptor type 1)
- Pkig (protein kinase inhibitor, gamma)
- Ptprc (protein tyrosine phosphatase receptor type C)
- Spry1 (sprouty RTK signaling antagonist 1)
- Gstp1 (glutathione S-transferase, pi 1)
- Fem1a (fem 1 homolog a)
- Errfi1 (ERBB receptor feedback inhibitor 1)
- Ptprj (protein tyrosine phosphatase receptor type J)
- Spry2 (sprouty RTK signaling antagonist 2)
- Wnk4 (WNK lysine deficient protein kinase 4)
- Midn (midnolin)
- Adipoq (adiponectin, C1Q and collagen domain containing)
- Cav1 (caveolin 1, caveolae protein)
- Gadd45b (growth arrest and DNA-damage-inducible 45 beta)
- Paqr3 (progestin and adipoQ receptor family member III)
- Zfyve28 (zinc finger, FYVE domain containing 28)
- Chmp6 (charged multivesicular body protein 6)
- Gprc5a (G protein-coupled receptor, family C, group 5, member A)
- Deptor (DEP domain containing MTOR-interacting protein)
- Apc (APC, WNT signaling pathway regulator)
- Dnaja1 (DnaJ heat shock protein family (Hsp40) member A1)
- Rb1 (RB transcriptional corepressor 1)
- Mllt1 (myeloid/lymphoid or mixed-lineage leukemia; translocated to, 1)
- Npm1 (nucleophosmin 1)
- Cdk5rap1 (CDK5 regulatory subunit associated protein 1)
- Prkar1a (protein kinase, cAMP dependent regulatory, type I, alpha)
- Ptpn6 (protein tyrosine phosphatase, non-receptor type 6)
- Cdkn1b (cyclin dependent kinase inhibitor 1B)
- Ubash3b (ubiquitin associated and SH3 domain containing, B)
- Prpsap1 (phosphoribosyl pyrophosphate synthetase-associated protein 1)
- Gstp2 (glutathione S-transferase, pi 2)
- Ddr2 (discoidin domain receptor family, member 2)
- Trib3 (tribbles pseudokinase 3)
- Wnk1 (WNK lysine deficient protein kinase 1)
- Lats1 (large tumor suppressor)
- Daxx (Fas death domain-associated protein)
- Rgn (regucalcin)
- Itgb1bp1 (integrin beta 1 binding protein 1)
- Fabp4 (fatty acid binding protein 4, adipocyte)
- Cox11 (cytochrome c oxidase assembly protein 11, copper chaperone)
- Prdx3 (peroxiredoxin 3)
- Fbxo7 (F-box protein 7)
- Tsg101 (tumor susceptibility gene 101)
- Smyd3 (SET and MYND domain containing 3)
- Cd300a (CD300A molecule)
- Il6 (interleukin 6)
- Gsk3b (glycogen synthase kinase 3 beta)
- Cdk5rap2 (CDK5 regulatory subunit associated protein 2)
- Tigar (Trp53 induced glycolysis regulatory phosphatase)
- Stk38 (serine/threonine kinase 38)
- Hipk3 (homeodomain interacting protein kinase 3)
- Plec (plectin)
- Shb (src homology 2 domain-containing transforming protein B)
- Nf1 (neurofibromin 1)
- Nppa (natriuretic peptide type A)
- Lats2 (large tumor suppressor 2)
- Pcp4 (Purkinje cell protein 4)
- Adarb1 (adenosine deaminase, RNA-specific, B1)

Exact source: GO:0033673
